GO0007052 mitotic spindle organization
Mus musculus, miEAA, miRWalk GO mature

microRNAs (6):
- mmu-miR-301b-3p
- mmu-miR-541-5p
- mmu-miR-19b-3p
- mmu-miR-17-5p
- mmu-miR-15a-5p
- mmu-miR-9-5p
